Set: protein-DNA complex organization
Species: Homo sapiens
Database: Harmonizome dataset GO Biological Process Annotations 2025
Link: http://amigo.geneontology.org/amigo/term/GO:0071824
Set type: biological process
Association: gene-biological process associations from curated gene annotations
Measurement: association by literature curation

Genes (9):
MCM3AP SUPT6H TCF7L2 MYC RPL23 DSCAM SETD2 LIN54 CHD1
